Organism: Rattus norvegicus
Source: Gene Ontology annotations
Aspect: biological process
Evidence codes: IBA biological aspect of ancestor; IDA direct assay; ISO sequence orthology

Genes annotated directly (5):
- Pdcd10 (programmed cell death 10): involved in, IBA; ISO
- Stk25 (serine/threonine kinase 25): involved in, ISO
- Vcpip1 (valosin containing protein interacting protein 1): involved in, IDA PMID:15037600; IBA
- Vps13b (vacuolar protein sorting 13 homolog B): involved in, ISO
- Ywhaz (tyrosine 3-monooxygenase/tryptophan 5-monooxygenase activation protein, zeta): involved in, ISO

GO term: Golgi reassembly
The reformation of the Golgi following its breakdown and partitioning contributing to Golgi inheritance.
Identifier: GO:0090168
Synonyms: Golgi apparatus reassembly
Parent terms: is a Golgi organization; is a cellular component assembly; part of Golgi inheritance
